microRNA set: purine nucleotide transport (GO:0015865)
Species: Homo sapiens
Database: miEAA, GO Annotations indirect mature

microRNAs (52):
hsa-miR-335-5p, hsa-miR-6763-5p, hsa-miR-4675, hsa-miR-766-3p, hsa-miR-4254, hsa-miR-3166, hsa-miR-6834-5p, hsa-miR-3622a-3p, hsa-miR-6731-5p, hsa-miR-423-5p, hsa-miR-6825-5p, hsa-miR-6820-5p, hsa-miR-3175, hsa-miR-188-5p, hsa-miR-6805-5p, hsa-miR-4323, hsa-miR-499b-5p, hsa-miR-4308, hsa-miR-129-5p, hsa-miR-185-5p, hsa-miR-3150a-3p, hsa-miR-1226-5p, hsa-miR-6738-5p, hsa-miR-935, hsa-miR-1914-3p,
hsa-miR-4771, hsa-miR-1343-5p, hsa-miR-185-3p, hsa-miR-6846-5p, hsa-miR-873-3p, hsa-miR-1229-3p, hsa-miR-634, hsa-miR-4644, hsa-miR-1273h-3p, hsa-miR-4306, hsa-miR-8085, hsa-miR-2467-3p, hsa-miR-1199-3p, hsa-miR-1224-3p, hsa-miR-610, hsa-miR-6510-5p, hsa-miR-939-5p, hsa-miR-98-5p, hsa-miR-4741, hsa-miR-3184-5p, hsa-miR-1304-5p, hsa-miR-3622b-3p, hsa-miR-6848-5p, hsa-miR-4758-3p, hsa-miR-491-5p,
hsa-miR-5194, hsa-miR-6734-5p
